Disease: hyperparathyroidism 2 with jaw tumors
Species: Homo sapiens
Database: GenCC gene-disease validity submissions
Identifier: MONDO:0007768

Genes (1):
- CDC73 (cell division cycle 73): definitive (autosomal dominant, Ambry Genetics); definitive (autosomal dominant, ClinGen) PMID:12434154 PMID:15475453; strong (autosomal dominant, Labcorp Genetics (formerly Invitae)) PMID:12434154; definitive (autosomal dominant, G2P) PMID:12434154; 1 more
